Organism: Xenopus tropicalis
Source: Gene Ontology annotations
Aspect: molecular function
Evidence codes: IBA biological aspect of ancestor

Genes annotated directly (1):
- frrs1 (ferric-chelate reductase 1): enables, IBA

Further genes annotated to more specific terms (14):
cp cyb561d1 cyb561d2 cybrd1 fth1 fthi fxn grm2 hephl1 mmachc mtrr steap3 steap4 steap4.2

GO term: oxidoreductase activity, acting on metal ions
Catalysis of an oxidation-reduction in which the oxidation state of metal ion is altered.
Identifier: GO:0016722
Parent terms: is a oxidoreductase activity
Child terms with annotated genes: oxidoreductase activity, acting on metal ions, NAD or NADP as acceptor (6); oxidoreductase activity, acting on metal ions, oxygen as acceptor (5); transmembrane ascorbate ferrireductase activity (3)
